# keratin filament

Organism: Homo sapiens
Source: Harmonizome dataset COMPARTMENTS Text-mining Protein Localization Evidence Scores
Set type: cellular component
Association: protein-cellular component associations from automated text-mining of biomedical literature
Measurement: association by text-mining

A filament composed of acidic and basic keratins (types I and II), typically expressed in epithelial cells. The keratins are the most diverse classes of IF proteins, with a large number of keratin isoforms being expressed. Each type of epithelium always expresses a characteristic combination of type I and type II keratins. (Gene Ontology, GO_0045095)

Genes (98):
- FLG (filaggrin)
- KRT81 (keratin 81)
- DSP (desmoplakin)
- KRT86 (keratin 86)
- KRT1 (keratin 1)
- KRT9 (keratin 9)
- KRT16 (keratin 16)
- KRT8 (keratin 8)
- TCHH (trichohyalin)
- LORICRIN (loricrin cornified envelope precursor protein)
- KRT18 (keratin 18)
- KRT6A (keratin 6A)
- KRT10 (keratin 10)
- KRT14 (keratin 14)
- KRT5 (keratin 5)
- IVL (involucrin)
- JUP (junction plakoglobin)
- KRT2 (keratin 2)
- DSG3 (desmoglein 3)
- KRT6B (keratin 6B)
- KRT12 (keratin 12)
- DSG1 (desmoglein 1)
- KRTAP11-1 (keratin associated protein 11-1)
- KRT13 (keratin 13)
- PKP1 (plakophilin 1)
- KRT3 (keratin 3)
- SCEL (sciellin)
- KRT23 (keratin 23)
- EVPL (envoplakin)
- SECTM1 (secreted and transmembrane 1)
- KRT17 (keratin 17)
- CLEC2A (C-type lectin domain family 2 member A)
- KRT33B (keratin 33B)
- DES (desmin)
- KRT31 (keratin 31)
- OSMR (oncostatin M receptor)
- GDF6 (growth differentiation factor 6)
- KITLG (KIT ligand)
- EXPH5 (exophilin 5)
- RPTN (repetin)
- COL17A1 (collagen type XVII alpha 1 chain)
- ITGA6 (integrin subunit alpha 6)
- KRT33A (keratin 33A)
- KRT34 (keratin 34)
- GFAP (glial fibrillary acidic protein)
- SACK1H (scaffolding CK1 anchoring protein H)
- SLC4A9 (solute carrier family 4 member 9)
- PNN (pinin, desmosome associated protein)
- FBF1 (Fas binding factor 1)
- PPL (periplakin)
- KAZN (kazrin, periplakin interacting protein)
- GJB4 (gap junction protein beta 4)
- KRT7 (keratin 7)
- KRT32 (keratin 32)
- KRT35 (keratin 35)
- GJB5 (gap junction protein beta 5)
- EFNA3 (ephrin A3)
- TGM1 (transglutaminase 1)
- RCHY1 (ring finger and CHY zinc finger domain containing 1)
- PSMC4 (proteasome 26S subunit, ATPase 4)
- KRT20 (keratin 20)
- IL31 (interleukin 31)
- SOAT2 (sterol O-acyltransferase 2)
- MS4A2 (membrane spanning 4-domains A2)
- DSG2 (desmoglein 2)
- SPRR1B (small proline rich protein 1B)
- KRT36 (keratin 36)
- BIRC7 (baculoviral IAP repeat containing 7)
- COL7A1 (collagen type VII alpha 1 chain)
- PERP (p53 apoptosis effector related to PMP22)
- AMER1 (APC membrane recruitment protein 1)
- ANKK1 (ankyrin repeat and kinase domain containing 1)
- PKP4 (plakophilin 4)
- KRT37 (keratin 37)
- HES1 (hes family bHLH transcription factor 1)
- PKP3 (plakophilin 3)
- CDH1 (cadherin 1)
- ITGB4 (integrin subunit beta 4)
- FN1 (fibronectin 1)
- SULT2B1 (sulfotransferase family 2B member 1)
- SPINK5 (serine peptidase inhibitor Kazal type 5)
- STRN (striatin)
- LMAN1 (lectin, mannose binding 1)
- KLK6 (kallikrein related peptidase 6)
- RARG (retinoic acid receptor gamma)
- PLEC (plectin)
- AHNAK (AHNAK nucleoprotein)
- VCL (vinculin)
- GREM2 (gremlin 2, DAN family BMP antagonist)
- PTPRN2 (protein tyrosine phosphatase receptor type N2)
- SNRNP40 (small nuclear ribonucleoprotein U5 subunit 40)
- KRT38 (keratin 38)
- PPP1R12A (protein phosphatase 1 regulatory subunit 12A)
- YARS1 (tyrosyl-tRNA synthetase 1)
- ASPSCR1 (ASPSCR1 tether for SLC2A4, UBX domain containing)
- ETFA (electron transfer flavoprotein subunit alpha)
- GJB3 (gap junction protein beta 3)
- RNGTT (RNA guanylyltransferase and 5'-phosphatase)
